Organism: Xenopus laevis
Source: Alliance of Genome Resources disease annotations
Evidence codes: IEA electronic annotation

Associated genes (2):
- gpc3.L (glypican 3 L homeolog): implicated via orthology, IEA based on GPC3 (Hsa)
- gpc3.S (glypican 3 S homeolog): implicated via orthology, IEA based on GPC3 (Hsa)

Disease: Simpson-Golabi-Behmel syndrome type 1
A syndrome characterized by pre- and postnatal overgrowth and craniofacial, skeletal, cardiac and renal abnormalities and has material basis in mutation in the gene encoding glypican-3 (GPC3) on chromosome Xq26.
Identifier: DOID:0060248
Synonyms: bulldog syndrome; DGSX; DGSX Golabi-Rosen syndrome; dysplasia gigantism syndrome, X-linked; Golabi-Rosen syndrome; mental retardation-overgrowth syndrome
Parent terms: is a X-linked recessive disease; is a intellectual disability; is a congenital heart disease; is a syndrome; is a Cardiac Arrhythmias; is a Gigantism
